Disease: autosomal recessive limb-girdle muscular dystrophy type 2D
Species: Rattus norvegicus
Database: Alliance of Genome Resources disease annotations
Description: An autosomal recessive limb-girdle muscular dystrophy that has material basis in homozygous or compound heterozygous mutation in the alpha-sarcoglycan gene (SGCA) on chromosome 17q.
Identifier: DOID:0110278
Synonyms: adhalinopathies; alpha-sarcoglycanopathies; alpha-sarcoglycanopathy; DMDA2; Duchenne-like autosomal recessive muscular dystrophy type 2; LGMD2D
Parent terms: is a cardiomyopathy; is a autosomal recessive limb-girdle muscular dystrophy; is a Respiration Disorders
Evidence codes: IEA electronic annotation

Associated genes (2):
- Dag1 (dystroglycan 1): implicated via orthology, IEA based on DAG1 (Hsa)
- Sgca (sarcoglycan, alpha): implicated via orthology, IEA based on SGCA (Hsa), Sgca (Mmu)
